GO term: ursodeoxycholate 7-beta-dehydrogenase (NAD+) activity
Species: Macaca mulatta
Database: Gene Ontology annotations
Description: Catalysis of the reaction: NAD+ + ursodeoxycholate = 7-oxolithocholate + H+ + NADH.
Identifier: GO:0106283
Parent terms: is a steroid dehydrogenase activity, acting on the CH-OH group of donors, NAD or NADP as acceptor
Aspect: molecular function
Evidence codes: IEA electronic annotation

Genes annotated directly (1):
- HSD17B10 (hydroxysteroid 17-beta dehydrogenase 10): enables, IEA
